Relations of Homo sapiens SLCO4C1 in MSigDB transcription factor motif sets, through Pathway Commons

SLCO4C1 has its expression controlled by MYOD1; TCF3.